# Farber lipogranulomatosis

Organism: Caenorhabditis elegans
Source: Alliance of Genome Resources disease annotations
Evidence codes: IEA electronic annotation

A lipid storage disease that is characterized by abnormalities in swallowing, cognition, joint function, and central nervous system due to a deficiency in the enzyme ceramidase that results in sphingolipids deposition.

Associated genes (2):
- asah-1 (Acid ceramidase subunit beta): implicated via orthology, IEA based on ASAH1 (Hsa), Asah1 (Mmu)
- asah-2 (putative acid ceramidase): implicated via orthology, IEA based on ASAH1 (Hsa), Asah1 (Mmu)

Identifier: DOID:0050464
Synonyms: AC deficiency; acid ceramidase deficiencies; acid ceramidase deficiency; ceramidase deficiencies; Ceramidase Deficiency; Farber's Disease
Parent terms: is a sphingolipidosis; is a lipid storage disease
